proximal neuron projection
Rattus norvegicus, Gene Ontology annotations

The portion of an axon or dendrite that is close to the neuronal cell body.

Identifier: GO:1990769
Parent terms: is a neuron projection
Aspect: cellular component
Evidence codes: IDA direct assay; IEA electronic annotation; ISO sequence orthology

Genes annotated directly (5):
- Ptger3 (prostaglandin E receptor 3): located in, IDA PMID:21104189
- Syt5 (synaptotagmin 5): located in, IEA; ISO
- Map2 (microtubule-associated protein 2): located in, IDA (part of hippocampal neuron; part of sensory neuron of dorsal root ganglion) PMID:28426968; ISO
- Gjc2 (gap junction protein, gamma 2): located in, IDA PMID:15293232
- Trim46 (tripartite motif-containing 46): located in, ISO
